Organism: Homo sapiens
Source: Enrichr library Rummagene signatures
Set type: gene sets mined from supplementary tables of open-access papers
Resource: https://rummagene.com/

Labelled down (161):
ALX1, ASCL1, BATF, BCL6, BCL6B, CDX1, CDX2, CEBPG, CTCF, CTCFL, DBX1, DDIT3, DMRT3, E2F2, E2F3, E2F4, E2F6, E2F7, E2F8, EGR1, EGR2, EGR3, EGR4, ELF3, ELK1,
ELK4, ESR2, ESRRA, ETV6, EWSR1, FOXA2, FOXG1, FOXJ1, FOXJ3, FOXK1, FOXL1, FOXO3, GABPA, GATA1, GATA4, GATA6, GCM1, GLIS3, HBP1, HINFP, HNF1A, HNF1B, HNF4A, HNF4G, HOXC12,
HOXC13, HOXC5, HOXC6, HOXC9, HOXD12, HOXD13, IRF1, IRF3, IRF4, IRX6, JUN, KLF1, KLF4, KLF5, KLF7, KLF9, LHX1, LHX3, LHX5, LHX9, LMX1A, LMX1B, MAF, MAX, MEIS1,
MEIS2, MEIS3, MEIS3P1, MEIS3P2, MTF1, MYF6, MYOD1, MYOG, NFAT5, NFATC1, NFATC2, NFATC3, NFKB1, NFKB2, NKX2-2, NKX2-5, NKX3-1, NR2C2, NR2E1, NR2F1, NR2F2, NRF1, ONECUT1, ONECUT2, OTP,
OTX2, PBX3, PITX1, PITX2, PITX3, PLAG1, PLAGL1, POU3F4, POU6F1, PRDM1, PROP1, RARA, RBPJ, REL, RELB, REST, RREB1, RUNX1, SMAD3, SMAD4, SOX10, SOX11, SOX15, SOX17, SOX5,
SOX8, SOX9, SP1, SP2, SP3, SP4, SPDEF, SPI1, SPIC, SRF, STAT3, STAT4, TBX15, TBX20, TCF12, TCF21, TEAD1, TFAP2A, TFAP2B, TFAP2C, TFDP1, TFDP3, TLX2, TP53, VDR,
VSX1, ZBTB3, ZBTB7A, ZEB1, ZIC1, ZIC3, ZIC4, ZNF24, ZNF410, ZNF423, ZNF740

Gene set: PMC8427949-12915 2021 1127 MOESM9 ESM.xlsx-Down-regulated motif-Table S5 Motif Enrichment Analysis For Promoters Of Downregulated Stage-Specific Genes
Study: PMC8427949
